WikiPathways 2024 Human
Organism: Homo sapiens
Source: Enrichr
Each entry lists genes taking part in a curated pathway.

## Acetylcholine Synthesis WP528
Genes: ACHE, PCYT1A, PDHA2, PDHA1, CHKA, CHAT, PEMT

## Aflatoxin B1 Metabolism WP699
Genes: AKR7A3, EPHX1, GSTM1, CYP2A13, CYP1A2, CYP3A4, AKR7A2

## Pilocytic Astrocytoma WP2253
Genes: NF1, PTPN11, BRAF, GRB2, RAF1, SOS1

## Cellular Proteostasis WP4918
Genes: VBP1, PFDN1, PFDN2, PFDN4, PFDN5, PFDN6

## Cytosine Methylation WP3585
Genes: IDH1, MECP2, IDH2, MBD3, TDG, TET2, TET1, DNMT1

## Arylamine Metabolism WP694
Genes: SULT1A2, SULT1A1, NAT2, CYP1A2, UGT1A4, UGT1A9

## Benzene Metabolism WP3891
Genes: NQO1, EPHX1, GSTM1, DHDH, MPO, CYP2E1

## Mevalonate Pathway WP3963
Genes: FDPS, MVK, PMVK, HMGCS1, HMGCR, MVD, ACAT2

## Hunger And Satiety WP5445
Genes: POMC, LEP, MC4R, NPY, GCG, GHRL, AGRP, PYY

## Serine Metabolism WP4688
Genes: SRR, PSAT1, SHMT2, SHMT1, PHGDH, TYMS, DHFR, PSPH

## miRNA Biogenesis WP2338
Genes: XPO5, DICER1, DROSHA, DGCR8, RAN, TARBP2

## Creatine Pathway WP5190
Genes: OAT, GAMT, SLC6A8, GATM, CKB

## CCL18 Signaling WP5097
Genes: ZEB2, CDH2, MMP2, PTK2B, AK4, CCR8

